# metal resistance: decreased (copper(II) chloride)

Organism: Saccharomyces cerevisiae S288C
Source: Saccharomyces Genome Database phenotype annotations

Genes whose perturbation gives this phenotype (3):
- CUP2 (Cup2p): null, classical genetics PMID:32805373
- PHO80 (Pho80p): null, classical genetics PMID:20429018
- CTR1 (high-affinity Cu transporter CTR1): reduction of function, classical genetics PMID:32805373

Parent terms: is a metal resistance: decreased
